TOPORS (TOP1 binding arginine/serine rich protein, E3 ubiquitin ligase)
Homo sapiens, ChEA3 tissue library, innate immunity

Content: genes co-expressed with the factor in samples of this tissue

Co-expressed genes (300):
DESI2, SEC24B, ZBTB21, ZNF407, MED13, LRRC37A15P, RP11-618P13.1, AFTPH, NRBF2P5, KRT8P46, MORC3, AQR, AC006042.8, SBDSP1, REST, CRTAM, AC092835.2, AC007790.4, SEPTIN14P19, RP11-571F15.2, TAS2R64P, AC092798.2, CRIPTOP6, SACK1D, RFESD,
AC018463.4, YY1P1, AC005077.8, TRAV26-2, TRBJ1-1, GS1-259H13.7, CTD-2561J22.1, SNRPCP19, AC079305.5, AEBP2, NDUFA3P2, RP11-777B9.4, OFD1P5Y, TRAJ39, APOOP5, SLC25A39P2, TRAV34, RPL26P35, RP11-856M7.8, RP11-63N3.2, NUTF2P5, PRAMEF20, GOLGA2P6, KLRC1, TRAJ37,
HERC2P7, GPR149, WDR20, VPS37A, RP11-417N10.5, TRAT1, RPSAP10, C16orf78, WDR82P1, MED23, OSBPL8, CYCS, NPM1P19, THUMPD1, BLTP3B, RAET1G, NR2E3, WAPL, RP11-305B6.1, FAM86KP, NEK7, RP11-1G11.2, ATP5F1CP1, SRFBP1, TRBJ1-3,
GPBP1L1, SEPTIN14P8, EBLN2, EPHA6, SOX15, MED12L, AC024937.6, TRAPPC8, RP11-252P18.1, KPNA1, MIS12, ZBTB1, NIPBL, RP11-545M17.3, PPP6R3, ASXL2, VCAM1, SMG8, ZBED2, TMEM168, SPTY2D1, FOXP3, TYW1B, GABRR3, PDXDC2P,
GPR19, CHM, TRBV7-3, BX255923.2, AC017083.2, GAPDHP24, PAG1, GOLGA5, FIP1L1, TRAV21, TRBJ1-4, MAP2K4P1, PIK3C2A, TRGV10, ULK4, CCNT1, CTD-2218G20.1, CWC22, TRBJ1-2, SDHAP2, PRKCQ, PRPF40A, TIGIT, CYP2F1, TRIP11,
SLC7A5P1, NUFIP1, ANO3, PRP4K, ATP11B, NR3C1, ATL2, GRHL3, BPIFB9P, AL109923.1, ZFP3, TNFRSF9, TRIP12, MTOR, DDX47, ECD, RP11-69H7.2, BICDL1, UTP23, SPTLC1, PSMC1P11, RAPGEF6, CEP76, USP16, CPEB4,
RPL7AP34, ROCK1, TAOK3, RPS26P8, MEP1B, SCYL2, CLDND1, RPS6KA3, PHACTR2, NUFIP2, RECQL, SDAD1, GABPA, USO1, ZNF615, ELF1, TTC32, DDX3X, RP4-778K6.1, CDK8, EEF1A1P26, RNF6, HNRNPKP3, FAM177B, TMEM161B,
DMXL1, WFDC12, FBXO33, UBXN4, ZNF800, WASHC4, BTBD7, RP4-742C19.12, TMF1, ZBTB40, LRRC40, POLK, ARFGEF2, LEMD3, RC3H1, FNIP1, PPP4R3B, SCAF11, AC013264.1, TTC5, AC008694.2, ITGAL, TRGJ1, TRGJ2, ITSN2,
TRBJ1-6, DNTTIP2, KPNA6, TRAJ31, MTDH, ASB2, PLPP5, ZFP91, FABP5P1, URGCP-MRPS24, ATG2B, EPC2, QTRT2, AC007000.10, IQGAP1, UBR1, DIS3, SLK, USP37, GPATCH8, CEP350, USP15, TRAM1, WAC, SUMO4,
BNIP2, GNL3L, SHLD2, MED21, TOR1AIP1, ERCC6L2, ZMYM5, RGL4, FHIP2A, RPL23AP24, AHI1, TLK1, CCDC91, SIRT1, NUCLEOLINP1, NPM1P17, HIPK3, COPB2, KDM5A, FBXL3, AMD1, RP11-611O2.3, THAP1, LIG4, POLR3A,
EXOSC10, CHUK, RP11-1079J22.1, SPDYE4, PPP1R12A, ZFC3H1, CTD-2501B8.5, EFR3A, FNDC3A, APOH, ATP13A3, CLINT1, EIF5, ZNF782, ADAM17, FRYL, ZNF24, SURF4, INO80, ZNF805, RPL4P1, CBLL1, ZBTB11, PIK3C3, SHOC2,
UHMK1, RNF169, PCF11, RPS7P11, TANK, TRPM7, CWC25, ZNF207, DICER1, PAPOLA, ZNF597, STAG1, KCTD9, ESCO1, MYSM1, INO80D, TMED2, USP32, MBNL1, BAG4, RNFT1, VAMP7, SLU7, NIN, CUL2
